Organism: Canis lupus familiaris
Source: Gene Ontology annotations
Aspect: biological process
Evidence codes: IBA biological aspect of ancestor; IEA electronic annotation; ISS sequence or structural similarity

Genes annotated directly (3):
- CCDC40 (coiled-coil domain 40 molecular ruler complex subunit): involved in, IEA; IBA
- RP1 (RP1 axonemal microtubule associated): involved in, IBA; IEA; ISS
- RSPH9 (radial spoke head component 9): involved in, IEA; IBA

Genes annotated directly: involved in, IBA (5):
- DRC4 (dynein regulatory complex subunit 4)
- CPLANE2 (ciliogenesis and planar polarity effector complex subunit 2)
- TTLL8 (tubulin tyrosine ligase like 8)
- TTLL3 (tubulin tyrosine ligase like 3)
- LRGUK (leucine rich repeats and guanylate kinase domain containing)

Genes annotated directly: involved in, IEA (13):
A0A8I3PRG4, A0A8I3S8X7, CCDC13, DCX, DRC1, FOXJ1, HOATZ, IFT56, PIERCE1, PIERCE2, RSPH1, SPACA9, STK36

Genes annotated directly: involved in, IBA; IEA (5):
- RP1L1 (RP1 like 1)
- RSPH4A (radial spoke head component 4A)
- DNAAF1
- JHY (junctional cadherin complex regulator)
- SPAG16 (sperm associated antigen 16)

Further genes annotated to more specific terms (56):
BBOF1, MNS1, CFAP47, TPGS1, HYDIN, CCDC39, DNAH8, SPAG6, CFAP97D1, DNAAF3, DNAH1, CFAP91, DNAAF19, ODAD3, DNAAF6, CFAP20, DNAL1, DNAI1, DNAJB13, CCDC63, LRRC23, MEIG1, ZMYND10, TTLL5, DNAI3,
DAW1, DNAI2, TBC1D21, DRC9, DNAAF11, CFAP43, DNAH17, CFAP65, TTC12, CFAP157, SPAG17, CFAP206, ODAD1, DNAAF4, DNAH7, DNAAF2, CCDC146, DNAAF5, DRC7, DNAI4, ZMYND12, CEP131, DRC2, DNAH2, ODAD4,
DNAH3, SPEF2, DNAH12, CFAP44, ARMC2, A0A8I3RSS6

GO term: axoneme assembly
The assembly and organization of an axoneme, the bundle of microtubules and associated proteins that forms the core of cilia (also called flagella) in eukaryotic cells and is responsible for their movements.
Identifier: GO:0035082
Synonyms: ciliary axoneme assembly; cilium axoneme assembly; flagellar axoneme assembly; flagellum axoneme assembly
Parent terms: is a microtubule bundle formation; is a cellular component assembly; part of cilium assembly
Child terms with annotated genes: sperm axoneme assembly (27); radial spoke assembly (2); axonemal dynein complex assembly (30); axonemal central apparatus assembly (5)
